glucocorticoid biosynthetic process
Macaca mulatta, Gene Ontology annotations

The chemical reactions and pathways resulting in the formation of glucocorticoids, hormonal C21 corticosteroids synthesized from cholesterol.

Identifier: GO:0006704
Synonyms: glucocorticoid anabolism; glucocorticoid biosynthesis; glucocorticoid formation; glucocorticoid synthesis
Parent terms: is a glucocorticoid metabolic process; is a steroid hormone biosynthetic process
Child terms with annotated genes: cortisol biosynthetic process (5)
Aspect: biological process
Evidence codes: IBA biological aspect of ancestor; IEA electronic annotation

Genes annotated directly (5):
- CYP11A1 (cytochrome P450 family 11 subfamily A member 1): involved in, IBA
- CYP11B1 (cytochrome P450 family 11 subfamily B member 1): involved in, IBA
- CYP11B2 (cytochrome P450 family 11 subfamily B member 2): involved in, IBA
- CYP17A1 (cytochrome P450 family 17 subfamily A member 1): involved in, IEA
- STAR (steroidogenic acute regulatory protein): involved in, IEA

Further genes annotated to more specific terms (2):
- CACNA1H (calcium voltage-gated channel subunit alpha1 H)
- CYP21A2 (cytochrome P450 family 21 subfamily A member 2)
